PFOCR Pathways 2023
Organism: Homo sapiens
Source: Enrichr
Each entry lists genes read from a pathway figure of a published paper.

GFPT1, RPS6, EIF4EBP1, AKT1, TSC2, MTOR (PMC3382482 F1)
ZAP70, CD4, CD28, BRAF, KRAS (PMC3382540 F1)
LYN, BCR, SYK, PTPN22, BLNK, PLCG2, CD22 (PMC3383194 F7)
SMO, HHIP, SUFU, PTCH1, GLI2, GLI1, GLI3 (PMC3383648 F1)
PRR5, RHEB, PDCD4, RICTOR, DEPTOR, MTOR, ATG13 (PMC3384424 F1)
SRC, IRS2, STAT6, RAC1, GRB2, CDC42, CCR3 (PMC3386270 F8)
EGF, BHMT, PTAFR, STAR, RUNX2 (PMC3386543 F7)
TGFB1, SEMA4D, BTK, TNF, RUNX2 (PMC3387493 F1)
LATS2, LATS1, TAFAZZIN, MST1, NF2, SAV1 (PMC3387654 F1)
APC, BAD, MIF, HTR1A, ESR1 (PMC3388569 F2)
SET, RET, APC, BAD, MAK, HRAS, SHE, OPTN (PMC3388569 F3)
TLR2, CD86, IL10, FAS, CD80, CD28, CTLA4, TNF (PMC3388714 F2)
GSK3B, APC, RHEB, TBC1D7, TSC2, TSC1, MTOR (PMC7676225 F1)
RHEB, MLST8, TSC2, TSC1, DEPTOR, MTOR, SGK1 (PMC3390254 F1)
SMAD3, GDF11, MAK, FST, MYF5 (PMC8062757 F1)
FAS, BCL2, BAX, FADD, BID (PMC3390419 F1)
RHEB, LRP6, LRP5, TSC2, LGR6, MTOR, LGR5 (PMC3391582 F2)
DHH, SHH, PTCH1, SF1, GLI1 (PMC3391966 F1)
PI3, PTEN, HIF3A, MTOR, TSGA10 (PMC6726749 F10)
LEF1, SRC, APC, WIF1, AXIN2, SOSTDC1, DKK1 (PMC3392173 F1)
INSR, GSK3B, BAD, PTEN, GRB2, PDK1 (PMC3392648 F1)
CD28, BTLA, CTLA4, RAC1, MTOR, ICOS, CDC42 (PMC3786574 F2)
LYN, SYK, GAB2, FYN, LAT (PMC3393662 F8)
RAB23, BOC, SMO, KIF3A, GAS1, GLI2, GLI1, GLI3 (PMC3613593 F1)
IL6, STAT3, HGF, TGFA, IGF1, MTOR (PMC3395153 F1)
ATF2, TLR2, IL33, MYD88, TRAF6, IRAK4, TLR4, TLR3 (PMC3395887 F3)
CASP8, ROCK1, SYK, XIAP, CASP3 (PMC3397239 F2)
SARS1, RNASEL, FAS, BAX, BID (PMC3397358 F1)
RBKS, RPIA, PRPS1, RPE, TALDO1, TKT (PMC3398118 F1)
MDC1, FANCM, FANCD2, RNF8, ATR, FAAP24 (PMC3398238 F7)
PIGQ, CAD, GAPDH-PS15, ADSS2, GAPDH, GPI, CS (PMC5574030 F1)
AR, ACE2, MMP2, MMP9, ATR (PMC4939482 F3)
EGF, MMP2, CDH2, STAT3, CDH1, MMP9, EGFR, VEGFA (PMC6558049 F9)
GSS, MTHFR, MTR, GNMT, CP, DHFR (PMC4280507 F4)
IRS1, BAD, PTEN, PDK1, MTOR (PMC3400941 F1)
MOS, SRC, LCK, MYB, MYC, FOS, PIM1 (PMC3401939 F1)
CD4, APC, CD28, CCR7, MTOR (PMC3401974 F2)
ACLY, SRC, PTEN, TSC2, TSC1, CSK, MTOR, C2 (PMC4370098 F7)
TGFB1, MMP2, FN1, MMP9, CCN2 (PMC3402428 F16)
RELA, SHARPIN, TRAF5, TRADD, TAB3, TNF, TRAF2, TAB2 (PMC3402681 F1)
